GO term: regulation of CD40 signaling pathway
Species: Mus musculus
Database: Gene Ontology annotations
Description: Any process that modulates the frequency, rate or extent of signaling via the CD40 signaling pathway.
Identifier: GO:2000348
Synonyms: regulation of CD40 signalling pathway
Parent terms: is a regulation of signal transduction
Regulates: regulates CD40 signaling pathway
Child terms with annotated genes: negative regulation of CD40 signaling pathway (2); positive regulation of CD40 signaling pathway (1)
Aspect: biological process
Evidence codes: IEA electronic annotation; IMP mutant phenotype; ISO sequence orthology; ISS sequence or structural similarity

Genes annotated directly (3):
- Sharpin (SHANK-associated RH domain interacting protein): involved in, ISS; IEA; ISO
- Fancd2 (Fanconi anemia, complementation group D2): acts upstream of or within, IMP PMID:24501220
- Fanca (Fanconi anemia, complementation group A): acts upstream of or within, IMP PMID:24501220

Shown not to apply (1):
- Tnfsf18 (tumor necrosis factor (ligand) superfamily, member 18): involved in, IMP PMID:24107315

Further genes annotated to more specific terms (3):
Slamf1, Tnfaip3, Trem2
